(S)-2-hydroxyglutarate dehydrogenase activity
Pseudomonas aeruginosa PAO1, Gene Ontology annotations

Catalysis of the reaction: (S)-2-hydroxyglutarate + acceptor = 2-oxoglutarate + reduced acceptor.

Identifier: GO:0047545
Parent terms: is a oxidoreductase activity, acting on CH-OH group of donors
Aspect: molecular function
Evidence codes: IBA biological aspect of ancestor; IEA electronic annotation

Genes annotated directly (3):
- serA (D-3-phosphoglycerate dehydrogenase): enables, IEA
- soxA (sarcosine oxidase subunit alpha): enables, IBA
- PA5145 (hypothetical protein): enables, IBA
